hindlimb ridge ectoderm
Mus musculus, Alliance of Genome Resources curated wild-type expression

Identifier: EMAPA:16594
Parent terms: part of hindlimb ridge; part of limb ectoderm
Aspect: anatomical structure

Genes expressed here (17):
- Ptprv (protein tyrosine phosphatase receptor type V): (TS15, knock-in reporter) PMID:15042706
- Sp6 (trans-acting transcription factor 6): (TS15, RNA in situ) PMID:14551215
- Ptch1 (patched 1): (TS15, RNA in situ) PMID:8647801
- Mapk3 (mitogen-activated protein kinase 3): (TS15, immunohistochemistry) PMID:12925581
- Hs6st3 (heparan sulfate 6-O-sulfotransferase 3): (TS15, RNA in situ) PMID:15499561
- Cd44 (CD44 antigen): (TS15, immunohistochemistry) PMID:9651475
- Zim1 (zinc finger, imprinted 1): (TS15, RNA in situ) PMID:10196374
- Gja1 (gap junction protein, alpha 1): (TS15, immunohistochemistry) PMID:1315676
- Kremen1 (kringle containing transmembrane protein 1): (TS15, RNA in situ) PMID:11267660
- Dgcr2 (DiGeorge syndrome critical region gene 2): (TS15, RNA in situ) PMID:9107688
- Wnt7a (WNT family member 7A): (TS15, RNA in situ) PMID:7885472
- Tead3 (TEA domain family member 3): (TS15, RNA in situ) PMID:11437454
- Msx2 (msh homeobox 2): (TS15, RNA in situ) PMID:12441290
- En1 (engrailed 1): (TS15, immunohistochemistry) PMID:7925010
- Fgf8 (fibroblast growth factor 8): (TS15, RNA in situ) PMID:9006074; (TS15, RNA in situ) PMID:12441290
- Msx1 (msh homeobox 1): (TS15, RNA in situ) PMID:1685989
- Mapk1 (mitogen-activated protein kinase 1): (TS15, immunohistochemistry) PMID:12925581
